Organism: Gallus gallus
Source: Gene Ontology annotations
Aspect: biological process
Evidence codes: IEA electronic annotation

Genes annotated directly (2):
- OSR1 (odd-skipped related transciption factor 1): involved in, IEA
- CTNNB1 (catenin beta 1): involved in, IEA

GO term: embryonic skeletal limb joint morphogenesis
The process, occurring in the embryo, in which the anatomical structures of a skeletal limb joint are generated and organized. A skeletal limb joint is the connecting structure between the bones of a limb.
Identifier: GO:0036023
Parent terms: is a limb joint morphogenesis; is a embryonic skeletal joint morphogenesis; part of embryonic limb morphogenesis
